GO term: 2,4-dienoyl-CoA reductase (NADPH) activity
Species: Aspergillus nidulans FGSC A4
Database: Gene Ontology annotations
Description: Catalysis of the reactions: a 4,5-saturated-(2E)-enoyl-CoA + NADP+ = a (2E,4E)-dienoyl-CoA + H+ + NADPH, and a (2E,4Z)-dienoyl-CoA + H+ + NADPH = a 4,5-saturated-(2E)-enoyl-CoA + NADP+.
Identifier: GO:0008670
Parent terms: is a oxidoreductase activity, acting on the CH-CH group of donors, NAD or NADP as acceptor
Aspect: molecular function
Evidence codes: IBA biological aspect of ancestor; IEA electronic annotation

Genes annotated directly (3):
- swtcG: enables, IBA
- ANIA_01548 (oxidoreductase, short chain dehydrogenase/reductase family): enables, IBA
- ANIA_07770 (SDR family oxidoreductase): enables, IBA; IEA
